Organism: Homo sapiens
Source: miEAA, miRWalk GO mature

microRNAs (46):
hsa-miR-877-3p hsa-miR-186-5p hsa-miR-335-5p hsa-miR-192-5p hsa-miR-183-5p hsa-miR-500a-5p hsa-miR-196a-5p hsa-miR-148b-3p hsa-miR-27a-3p hsa-miR-138-5p hsa-miR-146b-5p hsa-miR-21-5p hsa-miR-98-5p hsa-miR-181c-5p hsa-miR-30c-5p hsa-let-7b-5p hsa-miR-222-3p hsa-miR-29c-3p hsa-miR-1260b hsa-miR-204-5p hsa-miR-34b-3p hsa-miR-615-3p hsa-miR-30b-5p hsa-miR-32-5p hsa-miR-454-3p
hsa-miR-221-3p hsa-let-7e-5p hsa-miR-223-3p hsa-miR-181a-5p hsa-miR-17-5p hsa-miR-1-3p hsa-miR-215-5p hsa-miR-34a-5p hsa-miR-191-5p hsa-miR-151a-5p hsa-miR-10b-5p hsa-miR-30a-5p hsa-miR-484 hsa-miR-129-5p hsa-miR-29b-3p hsa-miR-92a-3p hsa-miR-129-2-3p hsa-miR-124-3p hsa-miR-100-5p hsa-miR-34c-5p hsa-miR-340-5p

microRNA set: GO0030217 t cell differentiation
